# r11 part of spinal trigeminal nucleus, caudal part

Organism: Mus musculus (genes given as human orthologs)
Source: Harmonizome dataset Allen Brain Atlas Adult Mouse Brain Tissue Gene Expression Profiles
Set type: tissue
Association: gene-tissue associations by differential expression of gene across tissues
Measurement: gene expression by in situ hybridization

High expression (1642):
C16orf95, CBX1, RMP64, GABPB1, AFM, DHRS4, TSEN2, GUCD1, CIB4, ATP9A, MRPL43, CHP2, C14orf39, GEMIN7, TIMM9, ERBB3, HOXC9, TICAM2, F2RL2, MED21, IVD, KIAA2013, ZNF354C, ARL9, PSCA,
TRMT2B, OSGEPL1, MEIS3, MAP3K14, VAX2, TXLNG, TNRC18, CYP2C18, SLC45A4, SCFD2, POLG2, ERICH6B, DKC1, PTGFR, VPS72, ZNF438, ALKBH6, ADAP2, TNNI2, OIT3, TEN1, TMED6, TMEM171, SERTAD3, CAPG,
BCLAF1, SART1, ZNF729, ZBTB37, PINX1, NFAM1, USP36, CEP57L1, CCDC87, GP2, CARD19, RALGPS1, H2AJ, STK35, GATA5, MICU3, DUSP28, NEK4, PROX2, IQSEC3, HOXA3, ZNF597, RILP, ASCC3, GLYAT,
GFUS, THUMPD2, PLCD4, MUM1, COQ10A, SYNE4, CCDC120, GIGYF1, CA13, PAX1, ASPRV1, PIK3R6, DLX3, VEGFA, HORMAD2, ABCA5, NSUN6, RSPO4, KIAA0930, PRIM1, KCTD5, POLM, SLC7A1, CLDN17, WDR41,
SLC9A4, PDCD10, ABCG1, ACOXL, KANSL3, SHLD2, C19orf81, SMIM24, CLVS1, MORC4, KRTAP13-2, HERC4, FBXL17, LKAAEAR1, SHROOM2, MRRF, HEXIM2, AZI2, ACAP3, PTRH1, LRP12, USP42, PAIP2, ITGBL1, HSD17B1,
EXOC3, TNFSF13B, TAF1B, ACBD6, PTPN7, NUP85, UQCC6, HEXA, PDS5B, HOXB1, TLCD3A, GPANK1, HSPB6, NDUFA12, SGO1, PLA2G12A, CMC1, XPOT, ZNF398, GP6, GAS2, SPATA20, ARHGAP30, CCDC158, PCYOX1L,
MRM1, SPOUT1, SPIRE2, PLD5, PCDHB11, RUNX3, TAF2, KRT81, LYG1, FFAR2, ZNF592, MYRFL, GLRX3, UBAC1, KCNK5, TMIE, CHRNE, ADAMTS5, TOPORS, FLVCR2, SLC25A10, TMC7, HOXB5, UBL4A, TBCB,
HOXA5, SLC34A1, HCFC1R1, GRIK4, TMEM217, HSP90AB1, IQCB1, CREB3L2, SUPT16H, SP6, TUBGCP4, HPD, VPS41, GZF1, ZNF638, MISP, ABRAXAS1, ASIC1, LOC100652824, ZNF367, TOMM40, GLUD1, SMC2, TEX9, TSTD2,
IKZF3, ATP6V0D2, H2AZ1, SUOX, PGS1, CLDND1, MS4A7, PICK1, USP31, PNLIPRP1, ARK2N, UBTD1, ERCC4, WFDC9, ZDHHC17, NUP188, LYSMD2, LYZL6, PARD6B, GPR21, BEST2, MIDEAS, NR1D2, SLC7A13, TBL3,
IWS1, APOA4, TCEANC2, FASTKD3, ENTPD7, GBP2, CR1L, FLI1, LRRC75B, THAP7, PATL2, TRIM31, DDA1, SPMIP10, LZTS2, BAZ1B, SLC9A1, HARS2, C9orf85, SCN4A, NPPC, KMT2B, VWA5B2, BCAS2, SPMIP3,
ARPC5L, PRSS42P, RAB10, RAB9B, FAN1, IL10RB, SPZ1, LPAR6, CFAP300, BRCC3, TCAP, TRAPPC11, LSM6, DVL2, CDK6, GDF1, RRP9, EPHA10, SCG3, ZNF384, TUSC1, COXFA4L3, FBXW9, TRAM1L1, HSDL1,
OSBPL9, PSMD7, GOLPH3, MRTO4, CD177, ATP1A4, ADAM7, LRRC20, TROAP, LITAF, SNRPD1, DUOXA1, PGLYRP1, IL12RB2, WASF2, TBC1D5, ASAP2, PRPF6, RBM48, CDCA5, SIRT2, WDR35, PFKFB3, PGAP6, DCAF12L2,
ST8SIA6, UCK2, RPS4Y1, CCDC71L, RAG1, YTHDC2, TLE6, DNMBP, KHDC4, BICD2, DNAJC9, XPO4, REM2, PI4K2A, ARL13B, GLOD5, CLPTM1, FOXR2, C16orf96, KCNK16, CD40LG, LOC102723545, PSTK, KIAA0825, RPS19BP1,
CDCA4, ZC3H8, ARID5B, REN, C18orf32, ADAMTS6, E2F4, SEMA5B, PTHLH, IRF5, STK36, DENR, STAT5A, MARK1, ASXL2, ZC3H12A, PIRT, AMOTL2, C16orf54, SFMBT2, HOXA7, NDUFS6, TTC24, MAP7D1, MBD3L1,
HHIPL1, CNNM3, ABHD17C, ADTRP, TNS4, KLHL42, TMEM168, TMEM67, RNF126, PCDH9, CARNS1, LCN6, UBXN7, IKBKG, PDCD2L, TRIM2, UTRN, GMEB2, GDAP1L1, SULT1B1, TLCD3B, EFCC1, GAL3ST4, ZCCHC7, H2BC18,
DTNBP1, ZC3H14, POU3F2, HAT1, OTUD4, MYLK4, GDI2, PLK4, NSD1, LTV1, KIF24, HABP4, TAF13, FAM168B, PIGQ, IFT88, SUMO3, IL36B, MAGEE2, NRF1, RPS20, TAS2R41, JPT2, KIRREL1, GPATCH2L,
MED28, NXF1, SNRPA1, DNAH7, PRSS35, IL38, OARD1, GALNT6, SPEM2, PLEKHG4, CHCT1, ANKRD34A, RTL3, SLC71A2, SGF29, SMIM3, PIP5KL1, ACSF3, YOD1, IFNGR1, COL20A1, THNSL1, PAX8, TRIM60, MLEC,
TPRA1, SLC39A9, KCNQ1, CHMP2B, PRKAR1A, PPP4R3B, WWC2, RRH, COPS7B, C12orf71, RNASE11, ZNF473, FLVCR1, IL12B, TBC1D10B, AKAP3, LRRIQ3, POLR2J, FN3K, KCNMB2, GEN1, UNK, MPZL3, IQCF5, ZCCHC24,
WNT5B, SACK1A, TSLIG3A, CPEB2, ZDHHC1, FYRD1, GULP1, SSRP1, SYNJ1, MMP8, CIMIP2B, SHCBP1, NHSL1, ZC3H6, PIK3CA, PFKFB1, AGTPBP1, SDR9C7, ACTR10, FBXO16, MRM2, SPOCK1, NFKB1, SPMIP8, SAMD8,
PSME2, NOG, MAP2, INVS, GNA13, KAT2B, ZNHIT6, NFKB2, SLC27A2, CHMP4C, NABP1, KPNA1, CDX2, GFER, IL33, ZNRF2, GPR68, RGL2, GABRA3, LRRK1, CCR1, TOR1AIP1, ZC3H7B, CRAMP1, MMRN2,
ZNF595, CIMIP4, TBX20, FAP, CAVIN4, DNAJC18, XCR1, TCAF2, MBNL1, PWWP3B, TNFSF12, MRNIP, HTR2B, P4HTM, OPA1, HOXD3, CDKL3, ARSA, OSER1, TMOD1, TPCN2, COMMD1, CHCHD4, FBXO31, ATXN7L3,
TC2N, EFCAB14, DCLRE1A, TGFBRAP1, ZNF879, BRMS1, PTPRCAP, MTMR3, IRF6, ADAMTS20, C1orf216, GBF1, ZBTB26, ELP6, EIF1AY, MGAT5B, VPS33B, TBC1D16, NPVF, RP9, TSACC, ARRDC3, ANAPC1, TOGARAM1, CAPZB,
LARP4B, MRPL10, NDUFB3, CCDC14, SRM, BDKRB2, ZBTB42, EZH2, GBX1, NUBP1, INTS1, E2F1, MAPK13, FBXW2, NUP210L, STPG3, MOGS, PDP2, ANGPTL7, ANKRD13C, HNRNPA2B1, BTRC, MMP14, VIRMA, ANAPC11,
ZUP1, KANSL1L, B3GALT5, OTOR, SAMD4A, SUSD1, GP9, AK3, STK4, PDE1C, ETV4, DOK1, APEX1, CHD4, SOWAHD, FAM219B, NAIF1, CLDN18, COL7A1, MKRN2OS, IQCH, PPP2R1A, PCNX1, ZKSCAN2, PPM1H,
RDH16, EML4, AIPL1, ELAC2, DNAJB12, DCP2, SLC12A9, SPATC1L, GM2A, R3HDML, IRGQ, ARSI, ALMS1, MECR, TMEM242, USP25, SLC25A33, LOC100505478, CYP4A11, NAA30, SEC31B, BFSP1, MRPL24, CENPL, GIMAP1-GIMAP5,
OLFML1, ASIC3, FAM111A, PIN4, CCL1, FOSL1, DRC5, TMEM218, TRIM63, PRKCQ, IFI35, FBLN2, SALL4, PKNOX1, STX19, CCDC121, DPYD, CDC40, FBXO46, ZNF613, GGACT, NECTIN4, SPNS3, MRPL45, ULK4,
RFC1, MRPS6, TMED5, ZNF524, MAPK8, SLC35E1, RAB38, ENDOV, EIF3A, GYPC, SEPHS2, GZMK, TANGO2, CAND2, PSIP1, ZNF444, EGR4, TRIM29, CCDC82, MYPOP, SLC26A6, PLAT, HGS, RUVBL1, SEPTIN10,
SUN5, ANTXRL, CTSB, GCM1, BOLA3, KLHL18, DHX57, TAOK3, VAMP7, EIF2B3, GOLT1B, TRAF2, HHIPL2, OR13D1, USH1C, SLC25A36, APH1A, TREM1, TSC1, TIMM17A, CDC16, NR1H2, DEPDC1B, RNF103, ATP12A,
SLC25A16, ZMAT1, TSHZ1, ANKRD60, ADCK5, COA8, MAP1A, DDX4, C6orf136, EPHA2, CASC3, GADD45GIP1, SMTNL2, CAVIN3, AURKC, ESRP2, ACOX2, CPTP, IBSP, PCDHB15, SNRNP35, FARSA, EIF3E, CCT6A, ING5,
FBXO21, GFOD2, MCM9, TMEM250, MRPL13, SAMD10, ZNF585A, KIF5A, CIAO1, OR11L1, RBMX, SPATA22, COX18, NAT10, ABHD17A, MCF2, AAMDC, ANKS6, COPS7A, TRNAU1AP, FDXACB1, EHMT2, TOM1L1, SP110, ABCC1,
ZNF704, GNS, UBE2J1, LEPROTL1, JMY, NOP58, MLLT1, FIZ1, MBP, BSND, CPPED1, UVSSA, TMEM95, SIAH1, SETD1A, OR4K2, CYBC1, RASA3, SPPL3, GPCPD1, GNPDA1, TFPT, MLXIP, SNPH, ANKIB1,
RNF4, ZFYVE21, N4BP2, PAN2, CEP162, PPA2, PIPOX, TAF6, INPP5B, GPS2, EMP2, PTPRE, BARX1, SVIP, HIGD1B, DOCK8, ATP1B3, RALBP1, PHLPP1, DNAJC25, RASAL3, GNL3, RAB4A, RBM19, WDR89,
STYK1, SESN2, GBP3, EIF2AK1, SLC22A6, CD300LB, FAM161B, TBK1, UNC5B, TAB1, DCAF4, PIGM, CTRB2, LSMEM1, TSC22D3, MANEA, CCL20, ZC3HC1, DPEP3, PRF1, TATDN2, NUP160, IFTAP, GNPTAB, CNOT11,
RFXANK, CXCL17, TET3, CDHR3, GMNN, C1QTNF12, ELAVL1, SLC16A11, KCNAB3, DNTTIP2, SLCO2A1, PTGIR, ARL1, UBA1, PSMB3, OIP5, TJP1, PIK3C2B, NXPH3, RNF6, C3orf62, SARS1, TRPM2, ENTPD3, ARHGAP17,
ROR2, CLIC4, SVOPL, GHITM, KRT23, GSTCD, IFITM5, LASP1, LMO4, MAP4K4, EMC4, E2F8, EVI2A, NAV1, HSD17B7, IL17A, CABCOCO1, NLRP10, CNOT6, C16orf46, METAP2, ARHGAP10, LRBA, SHARPIN, NUP107,
TMEM11, DNASE1, PODN, SPMAP2L, URGCP, C1R, ZNF112, CUX2, IMPG2, ERG, CTSK, NFE2, YIF1A, MLLT11, HTR5A, SQSTM1, OR2AG1, FOXP3, COPG1, ALDH7A1, CROCC, SASH3, HIGD1A, IP6K3, CPSF3,
WARS2, PHAX, PRDM4, PCDHB12, SEC24C, RWDD1, ACTL9, STAC2, ZKSCAN1, WDR91, GSTM5, LCOR, ZNF280C, TKFC, RUNDC1, ARHGEF2, ZNF639, PRKAG1, ZBTB49, RSPH4A, EIF4A1, ADAM9, RGN, LIAT1, RNASEH2A,
GUCA1B, CDK5R2, GUCA2A, ABCB8, KICS2, VPREB3, RP2, B2M, FHIP1B, ELOVL4, TAF4, NR2C2AP, HMGB4, PLA2G5, CDK12, HOXB4, PEX11B, ADCY4, GNAT1, BICD1, TAGLN2, FOXI2, DDIAS, GJA3, OAZ3,
NCEH1, CYP4F8, BEGAIN, SLC46A3, LRIG3, SECISBP2, CLGN, CFAP95, MAIP1, ETFRF1, FAM76B, MRPL40, MYF5, GCC2, SNX3, MTUS2, ATP6V1B1, POP4, POPDC2, EPB41L1, CFAP263, HAPLN2, AGTR1, SCRN2, DEFB116,
NUDT9, RSAD1, LYPD4, MOCOS, PDE11A, ASXL1, PRKD2, KLC3, DDT, WTAP, FNDC4, ZNF316, STRA8, URI1, DMAP1, CYP2R1, RABEP2, SLC44A1, GPR45, SLC12A2, KDM3B, DKK1, TSPAN17, MRI1, NUDCD3,
ETV3, TBC1D12, AIFM1, DEF8, CALHM6, MPLKIP, GABRR2, OOSP2, TTLL7, SCARA5, ALG1, SERPINB4, ADAMTS4, CHGA, TAF4B, ROR1, EMID1, SEC11C, SEC16B, ASB6, NGDN, MED22, WWC1, TRPC5, DEF6,
SYDE1, FBXO28, ISX, ACSS2, MAP7D2, COX4I2, GPR137C, SEMA6B, PNN, SSBP2, PIGA, CBX3, PPIP5K2, PATJ, MGAT3, GFRAL, FAR1, OR9A2, PLCH2, TULP4, TEAD4, BAX, BCAR1, RPS18, CBLC,
LYSET, ETV6, MTRES1, MAP3K13, NMU, AIFM3, ZNF8, SPATA4, RPL7A, SNED1, ARMC6, BAZ2A, SCTR, CENPK, HDGFL3, NEURL3, P2RY1, POLD3, FASTKD1, NAP1L2, SLC47A1, SCUBE3, C1orf53, VIPAS39, CATSPER2,
ZMYM6, PGPEP1L, SLC40A1, ATP5MJ, UBASH3A, MMP25, PLA2G3, NSD2, ATPSCKMT, TRMT112, TSPYL4, UGT2A3, TRIM33, PI15, NCSTN, ADSS1, FZR1, MLLT6, UGT8, SLC12A5, TECRL, NUMB, WDR64, GABRG3, TATDN3,
HOXA2, C18ORF21, CEP43, PGPEP1, GAB3, TSLIG1, CRYBG1, CLCN2, HSF5, GREM1, NMUR1, CD28, PYCR3, FAM151B, ARF4, TBC1D10A, CBFA2T2, NARS2, TCOF1, PSMD12, KLC4, KIF1C, PCDH10, FFAR4, TTLL1,
MED14, CRP, TSPAN8, KDM7A, MBLAC2, BABAM2, GBA2, KIF11, CDC25A, CRYGS, PPHLN1, THEM5, PHF24, RPL6, CCDC159, WDR73, ZNF518B, SRGAP2, ZCCHC4, CETN2, AGAP3, TRIM17, FNBP4, ROBO4, DPF2,
HDAC2, WDR44, TRMT6, TMPRSS7, BRWD3, C8orf33, BCL7C, BEND5, ITGB1BP2, OSTF1, VPS37A, ZBTB39, CFAP97, CCT8L2, RASA1, LCN12, ZNF516, COL13A1, ABCC5, ISY1-RAB43, FAM209B, AP3B2, TVP23A, OSBPL7, GMPPA,
PPP1R16A, BST1, LIM2, CYP1A2, RETREG3, HIP1, SCAMP2, PSMD14, PSPH, FCMR, PLSCR5, SLC29A3, GDAP2, DDX46, ATXN2, TOP1MT, DOK5, C7orf25, AHCYL1, LYPD5, MCOLN3, IGF2R, CSTF1, ZBTB17, PCDHB2,
JSRP1, SNX30, MMP12, SDF2L1, ITPRIP, ABCA3, NDRG4, CEP70, NAA60, ANG, CCDC9B, ATP13A4, MAPK14, RGS10, FBLN5, SPG7, RHPN2, TEDDM1, RAB3A, TIGD3, RPS6, IRGM, RAB22A, RIMS2, FAF1,
PIEZO2, TCIM, PAH, ANGPT1, EEF2KMT, RSU1, DUSP11, AGRP, MCMDC2, SDHAF2, ZFAT, ATP6V1G1, UPP1, SEMA3F, KIF13B, CFAP251, ZFAND4, SEC11A, MAPKAPK3, LOXL2, MIEF1, INIP, ASF1B, UBE2E3, TRIP6,
CLK2, FBXL20, OLFML2B, RNF13, ZSCAN30, RGS18, NKAPL, MCM7, SDR42E1, PRKX, HEYL, MLXIPL, PTPN21, CISD1, CLEC10A, SLC13A3, MED23, TSSK2, B3GNT3, ITSN1, PIP4P2, NKIRAS1, BMP6, CD84, DMGDH,
SORCS3, DLC1, TAF12, SIX3, FBXO36, DHCR7, GABPB2, NCKAP5, MCEMP1, CD164L2, FBXO5, TAF15, MRPL33, CYP26B1, OR52J3, UBASH3B, KCNA2, USP49, KL, SHANK2, B9D1, TMEM17, EDNRA, ARHGEF1, WDR82,
FURIN, ERMAP, RSRC1, TENT5D, MARCHF3, HEPACAM, IFNB1, IFNG, EP400, DLST, STK11, TMEM68, TBC1D2, RBBP5, CHST9, CFAP184, AGPAT2, HAUS7, POLR2E, YJU2B, ITGB4, HOXB3, ANKLE1, STARD10, ECSIT,
CYP2S1, FEN1, KLF4, NFS1, ACSM4, ARFIP2, ARHGAP42, IFNA4, PDLIM5, EXOC3L2, MARCHF8, VPS37C, CLASP2, BCL2L15, NACC2, KRT12, HELB, CLCN1, MBTPS2, CHD6, RAD21, CLDN23, MATCAP2, ACTG2, TPGS1,
GIPR, CDH26, MPP1, PFDN4, DHX38, SESN3, ZZEF1, SLC46A2, CSTF3, SORD, PREX2, AKAP8L, WDR36, CXCR5, KCNN3, NEFH, ZNF771, AASDHPPT, LIMA1, LAPTM4B, STOML2, LAG3, SPTA1, ITGA7, PTBP3,
PLEKHD1, TRIM37, TMEM174, FHIP1A, FADD, MRPL46, HACD4, SCAPER, ECE1, MYO1D, NDUFS1, EAF1, SMIM19, IDH3G, POLR1H, IRF2BP1, DYNC2I1, CD300A, TTYH1, RPL26, CHPF, C10orf71, BAK1, NSMCE4A, SAP18,
ZNF787, NR6A1, TENT4B, THG1L, ADGRL2, BPGM, PAM16, LRRFIP1, KCNV1, EZH1, SUGCT, NDUFA5, STARD9, PP2D1, SYNGR4, FZD4, LGR6, PPT1, MZT1, DAAM2, NUP54, GTF2F2, EMC10, PFKFB4, PTK6,
PIP5K1A, DTNB, TM4SF4, YTHDF1, CPB2, NFIC, AK1, IL17RD, BRSK1, PLAU, TBC1D25, CLPSL2, LRCH1, POLRMT, HADH, ELMOD3, ASAH1, MEDAG, VWA5A, RTTN, NDUFA2, HAPLN4, CNTRL, PRDX5, EBF1,
SLFN12L, SEMA5A, TDRD9, FEZF1, AGGF1, BBIP1, RAPGEF1, JAK3, FAM234A, ZNF292, TMC8, UTP6, FCGR1A, UBA7, MAP3K12, GPR87, THBS2, CHCHD1, PXMP4, DNAJB8, PRRT4, COPS5, VSIG4, ENPP6, TEX30,
FAAP100, LNX1, ASCC1, ANKRD26, UBL4B, BRD9, PAGR1, MCRIP2, HOXB6, BRME1, ABTB2, GGA1, TLR1, SLC25A30, CDCP1, CLEC12B, POLR2K, NCK1, CHRDL1, ZNF622, GPR119, DNAAF19, CRNKL1, TAF1C, TAS1R3,
CLEC1A, PLEKHG6, THOC2, WT1, USP27X, SIX5, ZNF688, PGLYRP2, DOCK5, NMRAL1, HOXA4, NICN1, ATAD2B, NFYC, ERICH1, POLR1E, POC5, SERPINB7, CDC20, C2orf68, FTSJ1, CRACR2B, KRT79, OR1L8, MAN2A2,
ING4, WHRN, IRS2, CGNL1, LGMN, AGPS, KMT5A, OLR1, KCNG1, PLCG1, CNTN6, RAB2B, TBX4, RNF157, SF3B5, ILRUN, PBK, BDKRB1, TAAR6, JAG1, RPL4, CIDEC, LINGO4, ZFP62, ZBTB7A,
ACSL6, TSC22D4, SLC38A2, LRIT1, SEPTIN14, EDN1, MON1B, RTP4, MTX2, NDUFB7, COG7, NCOA1, RTN3, GRHL1, TIMM21, KIF6, GRSF1, LYST, TNNT2, BTG4, PC, SARS2, GTSF1, ORC6, NXT2,
C1orf50, CRLF2, FNTB, ATP10A, DDX42, PPWD1, CCDC134, WDR59, NDUFA8, RBM47, TEX12, HPGDS, P3H4, PKIG, CYTL1, LRRC2, SCN11A, OBI1, KCNN4, ADGRG7, BBOF1, MCUB, CIMIP5, HEG1, RANBP17,
GK2, MAPKAPK5, UXS1, HTRA3, TRIP13, SLC19A1, MRM3, ZBTB22, KCTD13, TMEM151B, SLC1A1, DHX29, TOMM22, SNX22, AMELY, TIFA, ZNF317, CAPN7, RRP1B, AASS, MAST3, CYGB, GAL3ST2, TNFRSF12A, SLC16A6,
DRAM2, CERS2, INCENP, TRAF3IP3, POLD1, FBXO4, TMEM255B, CRBN, TMC4, IFT46, NRTN, PTCHD4, SGIP1, TH, TRMT10A, WAC, ARHGAP35
